# immunodeficiency 107

Organism: Danio rerio
Source: Alliance of Genome Resources disease annotations
Evidence codes: IEA electronic annotation

A primary immunodeficiency disease that is characterized by the development of invasive and severe life-threatening infections with S. aureus affecting the skin and/or lungs and that has material basis in heterozygous mutation in the OTULIN gene on chromosome 5p15.

Associated genes (2):
- otulina (OTU deubiquitinase with linear linkage specificity a): implicated via orthology, IEA based on OTULIN (Hsa)
- otulinb (OTU deubiquitinase with linear linkage specificity b): implicated via orthology, IEA based on OTULIN (Hsa)

Identifier: DOID:0061076
Synonyms: IMD107
Parent terms: is a autosomal dominant disease; is a primary immunodeficiency disease; is a lung disease; is a Staphylococcal Infections
